Organism: Mus musculus
Source: miEAA, NPInter mature

microRNAs (18):
mmu-miR-1192, mmu-miR-141-3p, mmu-miR-185-5p, mmu-miR-19a-3p, mmu-miR-19b-3p, mmu-miR-200a-3p, mmu-miR-217-5p, mmu-miR-28a-5p, mmu-miR-290a-5p, mmu-miR-292a-5p, mmu-miR-293-5p, mmu-miR-29b-3p, mmu-miR-29c-3p, mmu-miR-3473a, mmu-miR-495-3p, mmu-miR-708-5p, mmu-miR-7670-3p, mmu-miR-882

microRNA set: Tia1
